Organism: Homo sapiens
Source: miEAA, NPInter mature

microRNAs (10):
hsa-miR-505-3p hsa-miR-613 hsa-miR-206 hsa-miR-1-3p hsa-miR-125a-3p hsa-miR-589-3p hsa-miR-548o-3p hsa-miR-922 hsa-miR-1323 hsa-miR-93-3p

microRNA set: KLB
